hydroxymethylglutaryl-CoA hydrolase activity
Xenopus laevis, Gene Ontology annotations

Catalysis of the reaction: (S)-3-hydroxy-3-methylglutaryl-CoA + H2O = 3-hydroxy-3-methylglutarate + CoA + H+.

Identifier: GO:0047994
Parent terms: is a acyl-CoA hydrolase activity
Aspect: molecular function
Evidence codes: IEA electronic annotation

Genes annotated directly (1):
- acot8.S (acyl-CoA thioesterase 8 S homeolog): enables, IEA
